U1 snRNP binding
Sus scrofa, Gene Ontology annotations

Binding to a U1 small nuclear ribonucleoprotein particle.

Identifier: GO:1990446
Parent terms: is a snRNP binding
Aspect: molecular function
Evidence codes: IBA biological aspect of ancestor

Genes annotated directly (2):
- RBM23 (RNA binding motif protein 23): enables, IBA
- RBM39 (RNA binding motif protein 39): enables, IBA
